Organism: Rattus norvegicus
Source: Gene Ontology annotations
Aspect: biological process
Evidence codes: ISO sequence orthology; ISS sequence or structural similarity

Genes annotated directly (1):
- Shh (sonic hedgehog signaling molecule): involved in, ISS; ISO

GO term: positive regulation of ureter smooth muscle cell differentiation
Any process that activates or increases the frequency, rate or extent of ureter smooth muscle cell differentiation.
Identifier: GO:2000063
Parent terms: is a positive regulation of smooth muscle cell differentiation; is a positive regulation of multicellular organismal process; is a regulation of ureter smooth muscle cell differentiation
Regulates: positively regulates ureter smooth muscle cell differentiation
